alpha-1,3-mannosyltransferase activity
Bos taurus, Gene Ontology annotations

Catalysis of the transfer of a mannose residue to an oligosaccharide, forming an alpha-(1->3) linkage.

Identifier: GO:0000033
Parent terms: is a mannosyltransferase activity
Child terms with annotated genes: GDP-Man:Man(1)GlcNAc(2)-PP-Dol alpha-1,3-mannosyltransferase activity (1); dol-P-Man:Man(5)GlcNAc(2)-PP-Dol alpha-1,3-mannosyltransferase activity (1)
Aspect: molecular function
Evidence codes: IEA electronic annotation

Genes annotated directly (1):
- ALG2 (ALG2 alpha-1,3/1,6-mannosyltransferase): enables, IEA

Further genes annotated to more specific terms (1):
ALG3
